Organism: Mus musculus
Source: PanglaoDB
Organ: GI tract
Germ layer: Endoderm

Canonical markers (16):
Ascl2 Axin2 Bmi1 Ephb2 Hopx Kcne3 Kcnq1 Lgr5 Lrig1 Msi1 Olfm4 Prom1 Slc12a2 Smoc2 Tert Tnfrsf19

Cell type: Crypt cells
